Organism: Homo sapiens
Source: Harmonizome dataset DisGeNET Gene-Disease Associations
Set type: disease
Association: gene-disease associations curated from genetic association studies
Measurement: genetic association by data aggregation from genome-wide association and other genetic association studies

Genes (11):
ABL1 CDKN2A DERL1 GH1 HOXA7 HOXB4 HOXB5 HOXC6 JAK2 MTTP TP53

Set: Chromosome 9, Trisomy
Link: https://www.disgenet.org/browser/0/1/0/C0432411
